GO term: protein desumoylation
Species: Schizosaccharomyces pombe
Database: Gene Ontology annotations
Description: The process in which a SUMO protein (small ubiquitin-related modifier) is cleaved from its target protein.
Identifier: GO:0016926
Synonyms: desumoylation; protein desumolation
Parent terms: is a peptidyl-lysine modification; is a protein modification by small protein removal
Aspect: biological process
Evidence codes: IBA biological aspect of ancestor

Genes annotated directly (2):
- ulp1 (SUMO deconjugating enzyme Ulp1): involved in, IBA
- ulp2 (SUMO deconjugating cysteine peptidase Ulp2): involved in, IBA
